thrombi
Homo sapiens, Harmonizome dataset GeneRIF Biological Term Annotations

Set type: biological term
Association: gene-biological term associations from literature-supported statements describing functions of genes
Measurement: association by literature curation

Genes (32):
- VWF (von Willebrand factor)
- ADAMTS13 (ADAM metallopeptidase with thrombospondin type 1 motif 13)
- FGG (fibrinogen gamma chain)
- PLAU (plasminogen activator, urokinase)
- HMGB1 (high mobility group box 1)
- CD40LG (CD40 ligand)
- BMI1 (BMI1 proto-oncogene, polycomb ring finger)
- FGF23 (fibroblast growth factor 23)
- VIM (vimentin)
- NOS2 (nitric oxide synthase 2)
- F10 (coagulation factor X)
- CPB2 (carboxypeptidase B2)
- GAS6 (growth arrest specific 6)
- THBS1 (thrombospondin 1)
- SERPINF2 (serpin family F member 2)
- F2RL2 (coagulation factor II thrombin receptor like 2)
- F13A1 (coagulation factor XIII A chain)
- IL1B (interleukin 1 beta)
- SERPINE1 (serpin family E member 1)
- HGF (hepatocyte growth factor)
- CXCL12 (C-X-C motif chemokine ligand 12)
- PLG (plasminogen)
- CYP2C19 (cytochrome P450 family 2 subfamily C member 19)
- PF4 (platelet factor 4)
- F2 (coagulation factor II, thrombin)
- FN1 (fibronectin 1)
- PLAT (plasminogen activator, tissue type)
- ELANE (elastase, neutrophil expressed)
- GJA4 (gap junction protein alpha 4)
- CD34 (CD34 molecule)
- THBD (thrombomodulin)
- KL (klotho)
